Disease: Mycobacterium avium complex disease
Species: Danio rerio
Database: Alliance of Genome Resources disease annotations
Description: A primary bacterial infectious disease that results in infection, has material basis in Mycobacterium avium complex (MAC), which is transmitted by inhalation or transmitted by ingestion of via the respiratory or gastrointestinal tract respectively. The bacteria cause disseminated infection in HIV infected people, while pulmonary disease in immunocompetent persons.
Identifier: DOID:2755
Synonyms: Infection due to Mycobacterium intracellulare; MAC disease; Mycobacterium avium complex; Mycobacterium avium infection; Mycobacterium Avium-Intracellulare Infection; Mycobacterium intracellulare Infection
Parent terms: is a primary bacterial infectious disease; is a Nontuberculous Mycobacterium Infections
Evidence codes: IEA electronic annotation

Associated genes (25):
- adipoqa (adiponectin, C1Q and collagen domain containing, a): marker via orthology, IEA based on ADIPOQ (Hsa)
- adipoqb (adiponectin, C1Q and collagen domain containing, b): marker via orthology, IEA based on ADIPOQ (Hsa)
- cxcl8a (C-X-C motif chemokine ligand 8a): marker via orthology, IEA based on CXCL8 (Hsa)
- cxcl8b.1 (C-X-C motif chemokine ligand 8b, tandem duplicate 1): marker via orthology, IEA based on CXCL8 (Hsa)
- cxcl8b.3 (C-X-C motif chemokine ligand 8b, tandem duplicate 3): marker via orthology, IEA based on CXCL8 (Hsa)
- gc (GC vitamin D binding protein): marker via orthology, IEA based on GC (Hsa)
- il17a/f1 (interleukin 17a/f1): implicated via orthology, IEA based on IL17A (Hsa)
- il17a/f3 (interleukin 17a/f3): implicated via orthology, IEA based on IL17A (Hsa)
- mhc1uba (major histocompatibility complex class I UBA): implicated via orthology, IEA based on HLA-B (Hsa)
- mhc1uma (major histocompatibility complex class I UMA): implicated via orthology, IEA based on HLA-B (Hsa)
- mhc1zba (major histocompatibility complex class I ZBA): implicated via orthology, IEA based on HLA-B (Hsa)
- mhc1zca (major histocompatibility complex class I ZCA): implicated via orthology, IEA based on HLA-B (Hsa)
- mhc1zda (major histocompatibility complex class I ZDA): implicated via orthology, IEA based on HLA-B (Hsa)
- mhc1zea (major histocompatibility complex class I ZEA): implicated via orthology, IEA based on HLA-B (Hsa)
- mhc1zfa (major histocompatibility complex class I ZFA): implicated via orthology, IEA based on HLA-B (Hsa)
- mhc1zja (major histocompatibility complex class I ZJA): implicated via orthology, IEA based on HLA-B (Hsa)
- mhc2d8.45b1 (major histocompatibility complex class II d8.45b1): implicated via orthology, IEA based on HLA-DRB1 (Hsa)
- mhc2dab (major histocompatibility complex class II DAB gene): implicated via orthology, IEA based on HLA-DRB1 (Hsa)
- mhc2dbb (major histocompatibility complex class II DBB gene): implicated via orthology, IEA based on HLA-DRB1 (Hsa)
- mhc2dcb (major histocompatibility complex class II DCB gene): implicated via orthology, IEA based on HLA-DRB1 (Hsa)
- mhc2dgb (major histocompatibility complex class II DGB gene): implicated via orthology, IEA based on HLA-DRB1 (Hsa)
- tnfa (tumor necrosis factor a (TNF superfamily, member 2)): marker via orthology, IEA based on TNF (Hsa)
- tnfb (tumor necrosis factor b (TNF superfamily, member 2)): marker via orthology, IEA based on TNF (Hsa)
- vdra (vitamin D receptor a): marker via orthology, IEA based on VDR (Hsa)
- vdrb (vitamin D receptor b): marker via orthology, IEA based on VDR (Hsa)
